# tubulin deacetylase activity

Organism: Rattus norvegicus
Source: Gene Ontology annotations
Aspect: molecular function
Evidence codes: IDA direct assay; ISO sequence orthology; ISS sequence or structural similarity

Catalysis of the reaction: N-acetyl(alpha-tubulin) + H2O = alpha-tubulin + acetate.

Genes annotated directly (2):
- Sirt2 (sirtuin 2): enables, IDA PMID:17344398; ISO
- Hdac6 (histone deacetylase 6): enables, ISS; ISO

Shown not to apply (1):
- Sirt2 : enables, ISO

Identifier: GO:0042903
Parent terms: is a hydrolase activity, acting on carbon-nitrogen (but not peptide) bonds, in linear amides; is a protein lysine deacetylase activity
